Organism: Aspergillus nidulans FGSC A4
Source: Gene Ontology annotations
Aspect: biological process
Evidence codes: IBA biological aspect of ancestor

Genes annotated directly (1):
- ANIA_06728 (uncharacterized protein): involved in, IBA

GO term: meiotic DNA recombinase assembly
During meiosis, the aggregation, arrangement and bonding together of strand exchange proteins (recombinases) to form higher order oligomers on single-stranded DNA.
Identifier: GO:0000707
Parent terms: is a DNA recombinase assembly; is a meiosis I cell cycle process
